Organism: Mus musculus
Source: Alliance of Genome Resources disease annotations
Evidence codes: IEA electronic annotation; TAS traceable author statement

Associated genes (24):
- H2-Q8 (histocompatibility 2, Q region locus 8): implicated via orthology, IEA based on HLA-B (Hsa); IEA based on HLA-A (Hsa), HLA-B (Hsa)
- H2-M10.4 (histocompatibility 2, M region locus 10.4): implicated via orthology, IEA based on HLA-B (Hsa)
- H2-Q4 (histocompatibility 2, Q region locus 4): implicated via orthology, IEA based on HLA-A (Hsa), HLA-B (Hsa); IEA based on HLA-B (Hsa)
- Nfkbiz (nuclear factor of kappa light polypeptide gene enhancer in B cells inhibitor, zeta): implicated, TAS (Nfkbiz<tm1Aki>) PMID:15671285; TAS (Nfkbiz<tm1Aki>) PMID:18441309
- Gstm6 (glutathione S-transferase, mu 6): implicated via orthology, IEA based on GSTM1 (Hsa)
- H2-M2 (histocompatibility 2, M region locus 2): implicated via orthology, IEA based on HLA-B (Hsa)
- H2-Q10 (histocompatibility 2, Q region locus 10): implicated via orthology, IEA based on HLA-A (Hsa), HLA-B (Hsa); IEA based on HLA-B (Hsa)
- H2-Q6 (histocompatibility 2, Q region locus 6): implicated via orthology, IEA based on HLA-B (Hsa); IEA based on HLA-A (Hsa), HLA-B (Hsa)
- Gstm1 (glutathione S-transferase, mu 1): implicated via orthology, IEA based on GSTM1 (Hsa)
- H2-M10.2 (histocompatibility 2, M region locus 10.2): implicated via orthology, IEA based on HLA-B (Hsa)
- Tnf (tumor necrosis factor): marker via orthology, IEA based on TNF (Hsa)
- H2-D1 (histocompatibility 2, D region locus 1): implicated via orthology, IEA based on HLA-B (Hsa); IEA based on HLA-A (Hsa), HLA-B (Hsa)
- H2-Ab1 (histocompatibility 2, class II antigen A, beta 1): implicated via orthology, IEA based on HLA-DQB1 (Hsa)
- H2-Q1 (histocompatibility 2, Q region locus 1): implicated via orthology, IEA based on HLA-A (Hsa), HLA-B (Hsa); IEA based on HLA-B (Hsa)
- H2-T23 (histocompatibility 2, T region locus 23): implicated via orthology, IEA based on HLA-A (Hsa), HLA-B (Hsa); IEA based on HLA-B (Hsa)
- H2-M3 (histocompatibility 2, M region locus 3): implicated via orthology, IEA based on HLA-B (Hsa)
- H2-Q2 (histocompatibility 2, Q region locus 2): implicated via orthology, IEA based on HLA-B (Hsa); IEA based on HLA-A (Hsa), HLA-B (Hsa)
- H2-Q7 (histocompatibility 2, Q region locus 7): implicated via orthology, IEA based on HLA-A (Hsa), HLA-B (Hsa); IEA based on HLA-B (Hsa)
- Clu (clusterin): marker via orthology, IEA based on CLU (Hsa)
- H2-M10.1 (histocompatibility 2, M region locus 10.1): implicated via orthology, IEA based on HLA-B (Hsa)
- Gstm3 (glutathione S-transferase, mu 3): implicated via orthology, IEA based on GSTM1 (Hsa)
- Gstm2 (glutathione S-transferase, mu 2): implicated via orthology, IEA based on GSTM1 (Hsa)
- H2-K1 (histocompatibility 2, K1, K region): implicated via orthology, IEA based on HLA-A (Hsa), HLA-B (Hsa); IEA based on HLA-B (Hsa)
- H2-L (histocompatibility 2, D region locus L): implicated via orthology, IEA based on HLA-B (Hsa); IEA based on HLA-A (Hsa), HLA-B (Hsa)

Disease: Stevens-Johnson syndrome
A skin disease that is characterized by ulceration of less than 10 percent of the surface area of the body. The disease is often precipitated by the use of medications, such as antibiotics or antiepileptics, or onset of infection.
Identifier: DOID:0050426
Synonyms: drug-induced Stevens-Johnson syndrome; Lyell's Syndrome; Lyell's Syndromes; Lyell Syndrome; Mycoplasma Induced Stevens Johnson Syndrome; Nonstaphylococcal Scalded Skin Syndrome
Parent terms: is a erythema multiforme; is a syndrome; is a Drug Eruptions; is a stomatitis
